K5
Homo sapiens, Harmonizome dataset GDSC Cell Line Gene Expression Profiles

Set type: cell line
Association: gene-cell line associations by differential expression of gene across cell lines
Measurement: gene expression by microarray

High expression (151):
ZHX3, SIRPB1, DRD3, IL1B, G0S2, RRAS2, SCP2, LGR5, CTNNAL1, KANK2, NPTN, PRKG2, CIT, FBXL4, IL6, RWDD2A, ADGRL4, CSF3, PRKAB1, ADCY9, INSIG2, SLC7A2, AMPD3, PDCD1LG2, GPX4,
LITAF, SLC16A6, DDX52, FPR1, TOM1, DNAJB6, GABBR2, LIMS1, TPCN1, PDPN, HEBP1, PDIA6, LRRC8E, TMEM50A, ADAMTS5, CDH13, FUCA1, CPN2, SSPN, CD209, AGPAT4, EVC, NOTCH2NLA, CXCL1, GPR65,
C1QTNF1, TSC22D1, RAI14, ATM, CSF2, ARHGAP22, IL24, SEC22B, PAX8, MICAL2, CXCL8, AKR1B1, MPDZ, GRK1, ENTPD4, LAPTM4A, APLP2, THBD, CD1D, PALMD, TWF2, HERC4, CXCL2, FEZ1, PPY2P,
RPS6KA2, SLC1A1, LMAN1L, CCSER2, BDKRB2, ATP13A3, SCARB2, PAPPA2, HAB1, KIR2DL2, GSDME, ADGRG3, ZNF250, TGM2, IFT27, ELK3, AMHR2, ITGB1, OLFML2B, KCNK3, TFPI2, RAPGEF3, CLIC4, PPARA, PDE1B,
LRRC15, LRRC36, PISD, PFDN5, NOTCH2, ABCB4, CLDN1, PLAU, SNX5, NRIP1, APBB2, CDK17, RIN2, GYG1, LMO1, OR3A2, NID2, CYRIA, GSTO1, AJAP1, SVIL, SUSD6, CLDN14, ACO1, DHX32,
AK5, DKK3, TNFRSF10D, RAB3B, TCEAL9, SCG5, ABTB2, NIT1, BNC1, FOXE1, TREM1, ADM, MEGF9, MMP27, GNG11, CDKN1C, FZD6, SOD2, NRP2, KCNF1, IL1A, ST3GAL1, MXRA7, NSA2, OSGIN2,
CD44

Low expression (287):
NEK2 CNTRL TIPIN JPT1 KIF4A DCTPP1 STAG3 CYTH4 PIMREG PHF8 TTC13 ARHGAP11A RAP1GAP KIF22 SLC12A9 MRTFA ZNF324B PASK KLRC4 TMC6 NUP214 ENO3 PSMD3 ACAA2 DCLRE1B
CACNA2D1 SYT17 CDC20 LSR MYLIP SPAG5 ZWILCH TPX2 RALA RACGAP1 TARS2 USP9X MCAM TACC3 PARD6A ESR2 USP39 AGFG2 CADM4 RABIF UBAC1 SLC2A5 F8A1 TBX6 PUS7
GPC1 HEATR3 EBP SLC35F5 POLR2D PPAN CDKN3 SULF1 GPD2 SUPT6H KIFC3 EDC3 CCNB2 LSS ARHGEF15 DEPDC1 IDH1 EFNB3 HCRTR2 CCNA2 EZH2 ADRA2C FBXL8 WNT6 HIC2
TRPV4 HOXC11 GK2 CTSV ERAL1 DBF4 TBX19 TUBB4B PA2G4 CALCR PRMT8 NUSAP1 DLGAP5 ARID4A KCTD15 HIGD2A DMC1 CCNB1 CHEK1 CEP85 SORL1 ADRB1 PSRC1 MGMT COQ8B
CENPT IMPA2 RFC3 ITGA10 ACYP1 RALY INPP5E HOOK2 EXO1 NKRF TLE2 VEZT DND1 ARID5A AURKA CD101 TIMM22 CDCA8 TMEM97 MEF2B ZNF692 PRPF3 SFRP5 SPOCK3 CASZ1
STK38 SUV39H1 DSCC1 HSD17B7 CNMD KIF20A ACOX1 TNP2 ZNF197 ZNF335 CEP55 EIF3B FANCI CYRIB FANCL ABCA12 TNK2 CHKA MED22 SLC6A9 CEMIP ZNF562 FBL CD300A ORC6
BATF3 CKB KIF14 TMCO6 STMN1 ZKSCAN7 CES1 ZNF219 SFT2D2 POLR3G HK3 CEP97 SFRP4 HSD17B1 PKNOX2 INTS7 FDPS CELSR3 SLC25A10 FANCG KRT24 UMPS NUDT3 TRAFD1 GPATCH1
RNF125 RUNX2 GINS2 DEFA4 DDX39A C1QTNF3 SUGP1 PLP1 IRF4 ELN ZNF592 UCK2 SNRPA1 CENPE KIF2C ROCK1 RANBP10 NCAPH RAPGEF6 MCM7 SF3B3 ENTR1 GPATCH4 TRPM2 CKS1B
GABRR2 RBM14 ZNF384 CDC50B C1QBP PAM16 HDHD5 STARD7 PCDHB12 OIP5 MELK BLM NSUN5 DECR2 RNF34 CLSPN CNNM4 MTF1 EHBP1 SLC11A1 CYP39A1 H4C3 MCM3AP NFATC3 BRCA2
SCD DTL ADCK2 RAD54L PTCD3 BAZ1B TAF5 RGS16 DLL3 BUB1B MCM4 CDC25B BRF1 GNRH1 SKP2 KIAA0586 TBCE NUP205 DNAJC9 PTPRJ HELLS CBLIF MCM3AP-AS1 PTMS UPF3B
ZC3H3 PIAS4 DEPDC5 NBR2 MAD2L1 MKI67 MANSC1 LPAR4 TMEM106C KLF13 MPRIP ZNF576 JRK TOP2A DOK4 NUP210 TSPOAP1 SSNA1 ATP6V0E2 SLC29A1 POLD1 CCAR2 TK1 MYH15 SETD6
PCLAF FASTKD1 ERBB4 H2BC5 CA5B ZNF672 KLC2 ARNT2 ASPM NCAPH2 ASAP3 B3GALT2
